# decreased rate of chemosensory behavior

Organism: Drosophila melanogaster
Source: FlyBase phenotype annotations (phenotypic class, or the anatomical structure affected)
Aspect: phenotypic class

Phenotype that is a decrease in any kind of rate (e.g. speed, frequency) of chemosensory behavior (GO:0007635). 'chemosensory behavior' is defined as: 'Behavior that is dependent upon the sensation of chemicals.'.

Genes whose perturbation gives this phenotype (2):
- lush (lush): lush<1> (adult stage) PMID:37283550
- Ance-3 (Ance-3): Ance-3<2> (adult stage) PMID:37283550; Ance-3<KO> (adult stage) PMID:37283550; Ance-3<3> (adult stage) PMID:37283550

Identifier: FBcv:0007544
Synonyms: decreased rate of chemosensitive behavior; reduced rate of chemosensory behavior
Parent terms: is a abnormal chemosensory behavior
